Set: BEN
Species: Homo sapiens
Database: Harmonizome dataset CCLE Cell Line Gene CNV Profiles
Description: Human lung carcinoma; established from the supraclavicular tumor cells-containing lymph node of a 71-year-old man with poorly differentiated carcinoma of the lung. (BRENDA Tissue and Enzyme Source Ontology, BTO_0000253)
Set type: cell line
Association: gene-cell line associations by copy number variation of gene across cell lines
Measurement: copy number variation by microarray

High copy number (1041):
PISRT1, COBLL1, MYLK3, PTHLH, FGFR1OP2, PRR23A, PRR23B, RANBP3L, MIR646HG, KLHL42, STK38L, TM7SF3, MRPS22, PPFIBP1, AGPAT3, VPS35, COPB2, RBP1, RBP2, NMNAT3, FOXL2NB, BMAL2, HDIP1, C12orf71, MANSC4,
PRR23C, MED21, BPESC1, FOXL2, INTS13, CCDC91, ORC6, PPM1H, ITPR2, MRPS35, REP15, ANAPC13, KY, EPHB1, CEP63, PCBP3, ESYT3, FAIM, CEP70, DIPK2A, PIK3CB, ADRM1, OSBPL2, LAMA5, SSPN,
BHLHE41, ZMYND8, CHST2, U2SURP, SLC9A9-AS1, LOC100289361, PAQR9, LOC100507389, SMCO2, GATA5, PSMD10, RIPPLY1, PRPS1, ATG4A, GPT2, DNAJA2, TSC22D3, MID2, TEX13B, COL4A6, CLDN2, CNTN1, VSIG1, DNAAF6, NUP62CL,
RBM41, PLSCR2, PLSCR5, PLSCR4, PLOD2, PLSCR1, SLC25A21, PLS1, TRPC1, RASSF8, RASSF8-AS1, PCOLCE2, PWWP3B, RADX, LRP1B, AQP8, LCMT1-AS2, LCMT1, LOC554206, LYSMD4, DNM1P46, CLSTN2, SHISA9, ASTN2, MIR4788,
AMOTL2, AJAP1, SELENOS, RYK, LOC100507472, SNRPA1, ATR, LRRK1, CHSY1, ZFC3H1, THAP2, FAABTP, CMAHP, TBC1D15, MRS2P2, RAB21, TPH2, TBC1D8B, RNF128, ALDH1A3, TRHDE-AS1, LRRC28, TTC23, SYNM, PGPEP1L,
MEF2A, ARHGAP17, TNRC6A, SLC5A11, LINS1, ASB7, SPATA41, TUFM, MIR4721, TEX13A, BCAT1, GSG1L, IL4R, IL21R, GTF3C1, IL21R-AS1, ATXN2L, IGF1R, SERPINA7, CD19, RRN3P2, NFATC2IP, MIR4517, RABEP2, XPO6,
SBK1, TM2D3, FLJ21408, NSMCE1, KDM8, CERS3, TPTE, ADAMTS17, LMNTD1, ARHGAP15, KRAS, NRK, LINC02909, IRAG2, PABPC1P2, IL27, CLN3, APOBR, NUPR1, SGF29, SULT1A2, SULT1A1, TSPAN8, PCSK6, ZEB2-AS1,
OR4F13P, FGD5P1, TPRXL, SPNS1, LAT, LYPD6, MIR4302, TARS3, C16orf82, RND3, OR4F6, OR4F15, TAF4, ETFRF1, DNAI7, TMPRSS15, ACVR2A, ORC4, ARL5A, ZEB2, LGR5, TRHDE, MMADHC, TBC1D10B, GRAMD1C,
LYPD6B, MIRLET7C, MIR99A, NXPH2, SPOPL, CYTOR, DCTPP1, SEPHS2, SEPTIN1, MYL11, ZNF771, LOC100289092, ATP2A1, SH2B1, DNM3, KYNU, DACH2, KCNMB4, CHODL, STAM2, CACNB4, TEX41, PTPRB, YY1P2, KIF5C,
EPC2, HNMT, RIF1, MIR4773-2, MIR4773-1, TNFAIP6, NMI, RBM43, NEB, ZNF747, ZNF768, LINC03147, C21orf91-OT1, C21orf91, ZNF48, KATNIP, ACOXL, BEST3, LYZ, LRRC10, YEATS4, CPSF6, CCT2, MIR3913-2, MIR3913-1,
MIR1279, FRS2, CNOT2, RAB3IP, BCL2L11, PRPF40A, QTMAN, PTPRR, MIR125B2, UXS1, ECRG4, MIR4518, ITGAL, LOC645166, LY6D, LYNX1, LINC01549, ST6GAL2, RGPD3, B3GALT1, SULT1C3, ANAPC1, FBLN7, TMEM87B, ZC3H6,
RGPD8, MERTK, ZC3H8, IL1RAPL2, SOWAHC, SEPTIN10, NCK2, CCDC74A, LYPD1, LINC03124, CDRT15P3, ARL6IP6, MAP3K19, RAB3GAP1, ERCC3, CYP27C1, MAP3K2, PROC, MIR4783, IWS1, HS6ST1, ANKRD20A11P, CAPZA3, PLCZ1, LOC285000,
POU3F3, CXADR, BTG3, ZRANB3, FMNL2, PLGLA, SLC5A7, SULT1C2, SULT1C4, SULT1C5P, RAB9B, IL37, IL36G, IL1A, IL1B, IL36RN, IL36A, IL36B, IL38, SLCO4A1-AS1, SLCO4A1, CHCHD5, POLR1B, TTL, SLC20A1,
FLJ42351, RAB6D, LINC01120, XIRP2, LIPI, CTF1, FBXL19-AS1, BCL7C, MIR762, MIR4519, ORAI3, FBXL19, ACMSD, CCNT2, CCNT2-AS1, LINC01114, LINC01102, MACROD2, LOC100287010, LCT, MCM6, LOC100507600, CXCR4, DARS1, HSD3B7,
STX1B, SETD1A, LIMS2, GPR17, MYO7B, SFT2D3, SLCO1C1, HSPA13, OR11H12, PDE3A, UGGT1, GYPC, MIR128-1, UBXN4, ABCC13, FAM138B, LIMS1, MIR99AHG, SAMSN1, SAMSN1-AS1, LOC388813, STARD7-AS1, SCN7A, TSLIG2, MRPS9,
PANTR1, KLHL41, BBS5, FASTKD1, MIR4267, DPP10-AS1, AMMECR1L, SAP130, POLR2D, WDR33, CFC1, PLP1, CKAP2L, ZCCHC18, LOC286437, FAM199X, ESX1, FAM168B, PLEKHB2, ARHGEF4, EDAR, CCDC138, RANBP2, GPR148, AMER3,
CHST10, NMS, RAP2C, STK26, ZNF629, PHKG2, RNF40, CFAP119, PABIR2, AEBP2, NRIP1, LOC100506393, LONRF2, TTC21B-AS1, LOC100506124, TTC21B, SCN1A, NR4A2, FOXD4L1, GPAT2, CIAO1, TMEM127, ASTL, DUSP2, ADRA2B,
STARD7, LOC401010, LOC100499194, RBM11, CERS6, CFAP210, PHOSPHO2, PPIG, WASH2P, DDX11L2, CERS6-AS1, DHRS9, MIR4774, GCC2, LOC100144595, GGT8P, MIR4784, LOC150776, LOC440910, POTEE, CPM, MDM2, MIR4265, SH3RF3-AS1, MIR4266,
RPRM, PDCL3, SH3RF3, FRMD7, HS6ST2-AS1, MBNL3, FHL2, MIR18B, MIR92A2, MIR106A, MIR363, MIR20B, MIR19B2, CCDC160, HPRT1, PHF6, MIR450A1, MIR450A2, MIR424, MIR503, MIR450B, MIR542, MIR503HG, RTL8B, RTL8C,
LINC01191, DDX18, POTED, PSD4, CREG2, RFX8, PABIR3, MOSPD1, SMIM10, CSRNP3, STK39, INSIG2, GPD2, ARSL, FAHD2CP, SNRNP200, LOC388692, MIR3679, TGFBRAP1, GPR45, GALNT3, TEKT4, LOC442028, MAL, MRPS5,
PLEKHA5, TRAM1L1, SPC25, G6PC2, NOSTRIN, ABCB11, MARCHF7, CD302, RNF149, MIR5696, SNORD89, CNOT11, SCN3A, KCNJ3, SLC25A53, IL1R1, RPL31, CYP4F30P, SLC38A11, TFDP3, USP26, GPC4, FHL1, MMGT1, SLC9A6,
ETDB, PLAC1, LINC00629, RTL8A, ZNF75D, SMIM10L2B, RAB6C-AS1, RAB6C, LOC389033, SEMA4C, ANKRD39, ANKRD23, CNNM3, MIR3127, CNNM4, CCDC93, ZNF514, ZNF2, PROM2, PAX8-AS1, FAM178B, WDSUB1, ARSH, ARSD, ITPRIPL1,
NCAPH, FAM95A, ANKRD20A8P, TMEM163, IL1R2, NPHP1, MALL, ZNG1B, MIR4782, ACTR3, SLC35F5, LRP2, IL36R, TMEM182, SLC67A2, MARCO, EN1, DBI, C2orf76, C1QL2, STEAP3, MAP7D3, ADGRG4, GPC3, MIR504,
FGF13-AS1, FGF13, CT55, SMIM10L2A, INTS6L, KLHL23, PHOSPHO2-KLHL23, FAHD2A, KCNIP3, SCN9A, MTLN, LOC100507334, FER1L5, LMAN2L, C2orf92, TBR1, PSMD14, ACVR1C, ERMN, ZAP70, TMEM185B, MIR4785, EPB41L5, SLC4A10, TFCP2L1,
LINC01101, INHBB, RALB, ARID5A, KANSL3, ARSF, NEURL3, SLC9A2, IL33R, MED15P9, CCDC74B, RABL2A, BAZ2B, TRIM43B, IL18RAP, MIR4772, SLC9A4, TRIM43, TMEM131, DIP2A-IT1, FAR2P2, PAX8, DPP4, GCG, ACTR1B,
COX5B, LINC00632, SOX3, VCX3A, MIR4770, NLGN4X, IFIH1, FAP, GCA, TMEM37, SCTR, R3HDM1, SCN2A, SRD5A1P1, F9, ARHGEF6, CD40LG, MIR934, LINC00892, GPR101, ZIC3, ZNF449, SSB, METTL5, CYTIP,
ACVR1, TANK, GALNT5, RNU4ATAC, CLASP1, TANC1, TUBA3E, MZT2B, SMPD4, MAP4K4, DAZL, MZT2A, MGAT4A, UNC50, COA5, GYG2, CFAP221, TMEM177, LINC00606, IL18R1, TXNDC9, C21orf58, PCNT, YBEY, CNGA3,
INPP4A, PTPN4, MIR885, SEC13, GHRLOS, GHRL, LINC00852, HAND2, HAND2-AS1, HRH1, HMGB2, SAP30, SCRG1, IMP4, VMA22, PTPN18, GALM, SRSF7, TBC1D8, IL1RN, MIR193B, MIR365A, NPAS2, HS6ST2, BRS3,
HTATSF1, MIR505, CXorf66, UBR3, MBD5, KCNH7, CHP2, LEF1, ERN2, PLK1, DCTN5, UBFD1, FAHD2B, NDUFAB1, PALB2, GLI2, PLA2R1, BRK1, C2orf15, LIPT1, MITD1, MRPL30, CRACDL, CDR1, TSGA10,
GALNT13, SLC6A1-AS1, SLC6A11, MIR3156-3, DPH3, OXNAD1, CCDC148-AS1, MRTFB, GALNT7, MCM3AP-AS1, LSS, MCM3AP, AFF3, LHFPL4, PRMT2, DAPL1, ERCC4, ACTR3BP2, PARN, FAM133DP, CT45A6, VWA3B, EARS2, GGA2, CCDC148,
USP31, RBBP6, HS3ST2, TATDN2, TSN, NIFK, NIFK-AS1, FANCD2OS, LOC401052, CIDECP1, FANCD2, SPATC1L, FTCD, VGLL4, CACNG3, SCNN1B, RFTN1, LYG2, EMC3, UPP2, SLC6A1, MIR511, LOC642426, EIF5B, LYG1,
FIGN, WNT7A, COG7, IRAK2, COLQ, MIR4270, METTL6, EAF1, HDAC11, NUP210, GOLT1B, SPX, RECQL, CT45A2, SRGAP3, PKP4, RBMS1, ITGB6, HACL1, BFAR, LYRM1, ATP11C, SNORD61, RBMX, PLA2G10,
THUMPD3-AS1, THUMPD3, SETD5, MIR4718, SCNN1G, SH3BP5-AS1, COL6A4P1, NR2C2, CAPN7, RBSN, FGD5-AS1, MRPS25, SH3BP5, ATP2B2, TAMM41, MKRN2, BRPF1, OGG1, CAMK1, TADA3, ARPC4, MKRN2OS, TSEN2, PRRT3-AS1, CRELD1,
PRRT3, TIMP4, SYN2, PPARG, VHL, REV1, FGD5, S100B, ZP2, LDAF1, TMEM40, ANKS4B, ABCA15P, CRYM, FBLN2, MTMR14, ATG7, PYROXD1, SULT1E1, CSN2, CSN1S1, SLCO1B7, HTN1, HTN3, STATH,
CSN1S2AP, MIR563, THUMPD1, SAGE1, MCF2, DNAH3, SLC6A6, RCHY1, THAP6, ANKRD28, CIDEC, JAGN1, IL17RE, IL17RC, CCDC174, CPNE9, BTD, GRB14, ARPC4-TTLL3, TTLL3, RPUSD3, COL6A2, RUFY3, IGSF6, METTL9,
SMR3B, XPC, TUBA3D, LSM3, RPL32, SNORA7A, CHCHD4, TMEM43, CAND2, SLCO1B1, LINC00620, IQSEC1, LDHB, GYS2, IAPP, SULT1B1, CT45A1, UGT2A1, UGT2A2, UGT2B4, MIR663B, ANKRD30BL, CSN1S2BP, PRR27, FDCSP,
ODAM, CSN3, OPRPN, NCKAP5, LOC389906, DCUN1D3, CDKL2, ODAPH, GRIP2, RSL1D1, GSPT1, CABS1, SNORA70F, AMTN, CPPED1, TNFRSF17, CDR2, UTP3, JCHAIN, ENAM, FAM194C, POTEF, DIP2A, LOC441025, GRSF1,
PARM1, SLCO1A2, LOC81691, PDZD9, UQCRC2, DCK, MUC7, KCNJ8, LITAF, GP2, UMOD, ACSM3, ERI2, CT45A5, GC, MOSMO, VWA3A, EEF2K, PDILT, CXCL2, SMR3A, AMBN, MIR4435-2HG, PRKCB, SNX29P1,
BTC, NTAN1, CT45A3, EPGN, MOB1B, SNN, ABCC9, CMAS, HDGFL2, UGT2A3, PLIN4, RRN3, BCAR4, ACSM1, COX18, TXNDC11, ASMT, AKAP17A, DEFB115, DEFB116, GPR139, NPFFR2, ST8SIA1, PF4V1, CXCL1,
ABCC6P2, APBA1, AREG, OTOA, CNTNAP5, MIR3180-4, LINC00102, CD99P1, ZC3H7A, LINC01546, MXRA5, RRN3P1, ANKRD17, DEFB118, DEFB119, KNOP1, ACSM5, CD99, CXCL3, PPBPP2, ACSM2A, GTPBP6, PLCXD1, PF4, CXCL5,
PPBP, EREG, PRKX, CXCL6, CXCL8, NPIPA1, UGT2B7, ACSM2B, PLIN5, MIR548O2, VPS35L, LOC728040, AFM, ZBED1, DHRSX, IL3RA, CSF2RA, MIR3690, CRLF2, ASMTL-AS1, SLC25A6, SNX29P2, XG, LINC00685, AFP,
ALB, GPRC5B, POLR3E, FAR2P1, HCN1, ETNK1, SNX29, ASMTL, P2RY8, C2CD5, TRIM42, PPP2R3B, ADAMTS3, RASSF6, NOMO1, MTHFD2L

Low copy number (377):
CPEB4, ATP6V0E1, NPM1, LOC100268168, NKX2-5, DUSP1, CREBRF, FGF18, SNORA74B, LOC285593, RPL26L1, ERGIC1, AGBL1, BOD1, SDHAP2, STC2, FBXW11, MIR1305, MGC45800, TENM3, UBTD2, GBP3, NEURL1B, BNIP1, C5orf47,
LOC100129345, EFCAB9, NSG2, MSRB3, SH3PXD2B, RPSA2, QARS, CIMIP7, USP19, CCDC71, LAMB2, KLHDC8B, LAMB2P1, IHO1, GPX1, C3orf62, MIR4271, MYLK, SORCS3, QRICH1, ADAMDEC1, CLDN10-AS1, CLDN10, NEFL, NEFM,
USP4, UNC5D, PDE1A, ADAM7, DEFA3, ZNF726, HAVCR1P1, DEFA5, VGLL1, STK10, ZNF681, MIR1264, MIR1912, MIR1911, MIR764, MIR448, SNORA35, MIR1298, LUZP4, IL13RA2, ZNF724, ZNF254, RHOA, MIR4659B, MIR4659A,
GS1-24F4.2, LOC100287015, USH2A, PSD3, ZNF91, MIR4329, CAPN6, TRPC5OS, ALG13, ZNF728, DEFB1, ZNF99, AGPAT5, SPANXB1, SLC6A14, AGTR2, CT83, SLC22A14, DEFA4, TNMD, AMOT, RTL9, PLS3, CRIPTO3, DCX,
SERTM2, DEFA10P, NAP1L3, DEFA6, LDOC1, SPANXC, LINC00442, VCX, PCDH19, RBMXL3, SNORD96B, AMMECR1, SHCBP1, ZNF675, FAM133A, XKR5, MAGEC3, AGBL4, MAGEC2, SPANXN4, TRPC5, LOC643486, MIR4756, STAU2-AS1, ITPR1,
LHFPL1, CHRDL1, RPL7, LOC100130301, RDH10, KLHL13, LINC00290, SPATA31A3, FAM74A3, ZNF658, ZMAT4, CT47A12, CT47A5, CT47A3, CT47A2, CT47A1, CT47A9, CT47A8, GLUD2, CT47A4, CT47A6, CT47A11, CT47A7, CT47B1, CT47A10,
CUL4B, MAGEC1, MIR320D2, ADAM28, MIR3978, TERF1, CSMD1, DEFT1P, DEFT1P2, DEFA1B, DEFA1, MCTS1, C1GALT1C1, SPANXD, KBTBD11, LOC286083, TDRP, MIR596, CLN8, TMEM164, SBSPON, LOC493754, MSC, HTR2C, PAK3,
TRPA1, LOC392232, KCTD7, OR2T35, LOC100132891, KIF26B, TRAM1, ANGPT2, XRCC6P5, LRCH2, SMARCA4, ADAM30, FAM74A1, FAM27C, PRDM14, STAU2, LACTB2, LOC286190, FBXO25, NOTCH2, ZNF596, ZNF697, DLGAP2, HSD3B1, REG4,
NBPF7P, PHGDH, HLA-A, LOC100287846, HAO2, LOC286189, SNHG6, SNORD87, LINC01289, LINC00293, LINC00622, C8orf44, VCPIP1, SULF1, SLCO5A1, VXN, MYBL1, LINC00967, CRH, TRIM55, HSD3B2, WARS2, TBX15, ARHGEF10, RRS1-DT,
COPS5, TCF24, CSPP1, NCOA2, PCDH11X, PPP1R42, FAM27B, PTTG3P, CADM2, PTGER4P2-CDK2AP2P2, RRS1, ADHFE1, TBL1XR1, LINC01299, MIR124-2HG, MIR124-2, NAALADL2, PNPLA4, RPA4, MYO3B, RPL23AP53, GGH, YTHDF3, TTPA, AQP7P1,
RTL4, LINC00251, BHLHE22, LOC401463, SGK3, C8orf44-SGK3, GALNT17, MCMDC2, ARMC1, DNAJC5B, NKAIN3, UBE2V2, DEFB4B, SNAI2, EMBP1, CEBPD, MCPH1, MCM4, CYP7B1, MTFR1, PDE7A, CLXN, XKR9, PPDPFL, MIR4470,
ASPH, MIR548H4, C8orf34, TOX, LOC642929, AQP7P3, TSPAN2, TSHB, MAB21L3, FOXD4L5, MYOZ1, MRPS16, DNAJC9, PLA2G12B, OIT3, GSTM3, EPS8L3, P4HA1, NUDT13, ECD, FAM149B1, GSTM5, MIR4676, ARFGEF1, HMGCS2,
NHLH2, SLC22A15, ATP1A1-AS1, ATP1A1, DNAJC9-AS1, SYNPO2L, MSS51, USP54, CA8, RAB2A, PREX2, SPAG17, LOC100130298, DNAJB12, DDIT4, MOV10, TAFA3, PPM1J, RHOC, CAPZA1, AKR7A2P1, SLC16A1, LOC642236, NRAS, CSDE1,
UBL4B, ALX3, SIKE1, LOC643441, CD2, CD58, VANGL1, CSF1, CFAP70, LOC100505718, PTPN22, BCL2L15, AP4B1-AS1, MIR320B1, MIR942, MAN1A2, TTF2, TRIM45, WDR3, GDAP2, ERICH1, MCU, ANAPC16, MIR4256, CTTNBP2NL,
PHTF1, MICU1, BCAS2, TRIM33, HSD3BP4, ANKRD20A1, SYCP1, DENND2C, AMPD1, PRKDC, STRIP1, SLC6A17, AHCYL1, CASQ2, ANXA7, PPP3CB, DCLRE1B, AP4B1, HENMT1, RSBN1, GNAT2, MIR197, RBM15, VTCN1, LOC100507577,
SIAH1, ABCC11
